PMC193633-gb-2003-4-7-r46-s4.xls-Terms With Genes Up T U118-Gene
Homo sapiens, Enrichr library Rummagene signatures

Study: PMC193633
Set type: gene sets mined from supplementary tables of open-access papers
Resource: https://rummagene.com/

Labelled up (88):
VCAN, VCAM1, APLP2, LSP1, HOXA10, GSN, PTHLH, AQP1, FUT4, RGS3, COL1A2, LTBP2, IFITM2, SORL1, CDK13, NFKB2, COL6A3, GHR, COL5A2, AGER, MFAP4, FCGR3A, PDE1C, PKD1, GRIK5,
HLF, DNM1, ALPL, PTGER3, PPIB, TCF4, MT2A, KCNJ4, AEBP1, CASR, PYCR1, LIFR, CHRNB3, ROR1, COL11A1, SLC18A3, ACTC1, TGFB3, CRYAB, ZIC1, ELN, GRM8, MT1X, S100A4, BGN,
C1R, ENPP1, KMT2A, GPC1, CD81, DHRS2, MGP, MFAP2, TNC, LTC4S, IGFBP3, CA7, NPC2, PTN, NOVA1, SERPINH1, FCGR3B, METAP2, CNBP, COL6A2, TNXB, LMNA, COL4A5, DRD3, PRMT2,
CD70, PTPRS, SPARC, TNXA, CSF2RA, IFITM3, COL4A2, HOXB6, CRIP2, AKR1A1, GOLIM4, PDGFRB, COL1A1
